Organism: Homo sapiens
Source: Harmonizome dataset GeneRIF Biological Term Annotations
Set type: biological term
Association: gene-biological term associations from literature-supported statements describing functions of genes
Measurement: association by literature curation

Genes (11):
IL23R, NXF1, APOBEC3G, DICER1, FUS, CLCN5, NF1, NEWENTRY, BTK, RBMY1A1, PMS2

Gene list: retrotransposon
